Phenotype: absent temporal bone zygomatic process
Species: Mus musculus
Database: Mouse Genome Informatics, Mammalian Phenotype annotations of single-gene genotypes
Description: missing the long, arched process that projects from the lower region of the squamous part of the temporal bone and articulates with the zygomatic bone
Identifier: MP:0030416
Synonyms: absent temporal zygomatic process; absent zygomatic process of squamosal bone; absent zygomatic process of temporal bone
Parent terms: is a abnormal temporal bone zygomatic process morphology

Genes whose perturbation gives this phenotype (1):
- Ednra (endothelin receptor type A): Ednra<tm1Hku>/Ednra<tm1Hku> PMID:18199583; Ednra<m1Mhda>/Ednra<+> PMID:27671791; Ednra<m1Mhda>/Ednra<m1Mhda> PMID:27671791
